Set: Lipoprotein
Species: Homo sapiens
Database: Harmonizome dataset ClinVar Gene-Phenotype Associations 2025
Description: Lipid-protein complexes involved in the transportation and metabolism of lipids in the body. They are spherical particles consisting of a hydrophobic core of TRIGLYCERIDES and CHOLESTEROL ESTERS surrounded by a layer of hydrophilic free CHOLESTEROL; PHOSPHOLIPIDS; and APOLIPOPROTEINS. Lipoproteins are classified by their varying buoyant density and sizes. (Experimental Factor Ontology, EFO_0003836)
Set type: phenotype
Association: gene-phenotype associations by crowd-sourced curation
Measurement: genetic association by literature curation

Genes (1):
- LPA (lipoprotein(a))
